GO term: ATPase-coupled transmembrane transporter activity
Species: Saccharomyces cerevisiae S288C
Database: Gene Ontology annotations
Description: Primary active transporter of a solute across a membrane, via the reaction: ATP + H2O = ADP + phosphate, to directly drive the transport of a substance across a membrane. The transport protein may be transiently phosphorylated (P-type transporters), or not (ABC-type transporters and other families of transporters). Primary active transport occurs up the solute's concentration gradient and is driven by a primary energy source.
Identifier: GO:0042626
Synonyms: ATP-coupled transmembrane transporter activity; ATP-dependent transmembrane transporter activity; ATPase activity, coupled to transmembrane movement of substances
Parent terms: is a primary active transmembrane transporter activity; is a ATP-dependent activity
Child terms with annotated genes: protein-transporting ATPase activity (4); ATPase-coupled monoatomic cation transmembrane transporter activity (34); ATPase-coupled carboxylic acid transmembrane transporter activity (1); ATPase-coupled lipid transmembrane transporter activity (1); ATPase-coupled ion transmembrane transporter activity (22); P-type transmembrane transporter activity (14); ABC-type transporter activity (22)
Aspect: molecular function
Evidence codes: IBA biological aspect of ancestor; IDA direct assay; IEA electronic annotation; IMP mutant phenotype; ISS sequence or structural similarity; NAS non-traceable author statement

Genes annotated directly (9):
- YOL075C (uncharacterized protein): enables, IBA
- ATM1 (ATP-binding cassette Fe/S cluster precursor transporter ATM1): enables, IDA PMID:16754360; IMP PMID:7828591; IBA
- PDR15 (ATP-binding cassette multidrug transporter PDR15): enables, IEA; ISS PMID:9020838
- BCS1 (bifunctional AAA family ATPase chaperone/translocase BCS1): enables, IMP PMID:24055101
- ADP1 (putative ATP-dependent permease ADP1): enables, IBA; ISS PMID:9020838
- PXA1 (ATP-binding cassette long-chain fatty acid transporter PXA1): enables, IDA (part of ATP transport; occurs in peroxisomal membrane) PMID:35127709; IMP PMID:8670886; IEA; IBA
- PXA2 (ATP-binding cassette long-chain fatty acid transporter PXA2): enables, IDA (part of ATP transport; occurs in peroxisomal membrane) PMID:35127709; IDA PMID:9395310; IEA; IBA
- PDR11 (ATP-binding cassette multidrug transporter PDR11): enables, IDA PMID:28922409; IMP PMID:28922409; IEA
- PDR10 (ATP-binding cassette multidrug transporter PDR10): enables, IEA; ISS PMID:19452121

Genes annotated directly: enables, IEA (5):
SNQ2, PDR12, PDR18, PDR5, AUS1

Complexes and other annotated entities (1):
- Peroxisomal ABC transporter complex PXA1-PXA2: enables, NAS PMID:8670886

Further genes annotated to more specific terms (46):
PFK1, PMR1, YOR1, ATP4, CCC2, YBT1, TOM70, ATP2, VMA10, VMA11, VMA5, VMA16, VMR1, STE6, NFT1, VMA8, VMA9, PMA1, ENA1, MDL1, PMA2, TIM17, ENA5, BPT1, VMA13,
SPF1, VMA4, PFK2, VMA2, PCA1, VOA1, MDL2, VMA3, VMA1, HSP104, ENA2, VMA6, VMA7, PMC1, VPH1, YCF1, KAR2, YPK9, YPR170W-B, STV1, ATP3
